Gene set: PMC6330361-mmc3.xlsx-Th17 Vs Thp Common Down-Proteins Detected As Differentially Expressed Between Th17 And Thp And Down-Regulated In Th17 When Compared To Thp At Both 24H And 72H
Species: Homo sapiens
Database: Enrichr library Rummagene signatures
Study: PMC6330361
Set type: gene sets mined from supplementary tables of open-access papers
Resource: https://rummagene.com/

Labelled down (899):
MPI, ARHGAP15, MICAL1, CCS, DMAC2L, DGKA, ERGIC1, DFFA, WDR44, LDHB, RASAL3, NCOR2, LYZ, COX7A2P2, SIRPB1, ILK, PECAM1, EGLN1, FNTA, TCF7, CNN2, TPRKB, RNASET2, MPO, PGK1,
HIP1R, GON7, DPYSL2, PSMB10, ALDH16A1, ACTB, CAPZB, SELENOH, AP2A2, CYLD, NECAP2, RASGRP2, EPPK1, RRN3P2, CD28, MINDY1, WIPI2, SIRAL1, RPS6KA1, MIEN1, ANKRD44, CRIP1, PPCS, LCK, ALDOC,
MAF1, FYTTD1, DSG1, HACD4, NAXE, JAK1, UROS, RGS19, CNPY4, LDLRAP1, GRHPR, BPGM, RAP1B, LASP1, AAK1, PFKL, KRT6A, COX7A2, PSMB8, PDLIM1, TRAPPC6B, PSMD10, RAP1BL, RAB32, PRKAA1,
PGGHG, RIGI, COQ5, TBCC, ANP32CP, SEPTIN7, BLOC1S5, TMEM63A, ACYP2, SIT1, PRDX5, LSM7, NISCH, RPRD1B, LYPLAL1, ARPC4, BANF1, DCPS, RAB4B, PHKA2, SERPINB3, MGST3, CD4, F11R, VPS4B,
PAK1, TALDO1, AGPAT1, RCSD1, SKAP1, CCR7, CALML5, MGMT, EML4, SRP14, NHERF1, LIMD2, PYHIN1, HMGCL, ITGA2B, CPPED1, APOBR, GLG1, APOL1, EEFSEC, CRIP2, DOCK9, HEBP1, COX6B1, AKR7A3,
FECH, NFYC, MARCKSL1, TBC1D2B, DOK2, SLC44A2, WASHC5, ARL2BP, STK26, PARVG, PLCG1, SULT1B1, NGLY1, RASA3, SPATA13, SAP30L, BCKDHB, MECP2, DBNL, NDRG1, NFKBIB, HBB, UBASH3B, CCDC88B, STAT5B,
AKR7A2, RELA, GPA33, SSBP3, KAT8, HSD17B8, CTSG, BPNT1, ARPC2, SBF1, DR1, ADD3, IRAK4, GGACT, IAH1, MBP, LSM8, PSMD5, TIPE2, CIB1, NCKAP1L, MAX, LRCH4, AKAP13, HBD,
GSDMD, PCIF1, IDH2, PLCB2, RIPOR2, CD247, GBP2, LGALS7, AGAP2, ARHGAP9, VAMP3, F13A1, UIMC1, ECI2, ATP2A3, NIF3L1, PREP, RTCA, MYO9B, ARHGAP27, RO60, XPA, PML, DDX60, DERA,
HEBP2, VPS26B, NUTF2, STK17B, ZNF22, RETREG1, PIK3R1, LPP, TAGLN2, TLN1, LEF1, NUBP1, ADH5, MAPK1, PPM1F, CFDP1, CD3E, ABHD10, DLGAP4, AHNAK, ACTR2, NLRP2, CIAO3, PPP1R21, MYL6,
VPS11, GPSM3, ALDH6A1, CDK3, ANXA1, ASAP1, DCUN1D1, NADSYN1, PIK3CD, MYH9, HECA, ERBIN, S100B, NUCB2, TPMT, CASP1, CD3D, GLOD4, CCNY, NAXD, GPX4, TMOD3, SRP9, S100A11, VAV1,
FGFR1OP2, PTPRA, HNRNPH2, NCK1, OPTN, ARHGAP30, PLCL2, CASP6, SH3BGRL, APRT, BRD3, CORO1A, DNM2, PRXL2B, ITGAL, TECPR1, PTER, GSR, COQ6, SOD1, NIPSNAP3B, ROCK1, TPK1, DENND2D, CUTC,
CZIB, CTSS, ARHGAP1, FHL1, PRRC1, LAIR1, GSTK1, ABLIM1, PPP3CB, SLITRK3, ARRB1, CHMP7, LSP1, FGD3, PAXX, BDH2, AKNA, TSLIG3B, ABRAXAS1, MDFIC, TRADD, CYBA, GMFG, RAB24, ACAP1,
ACAD8, ARPC5, WDR91, PHYKPL, APAF1, S100A4, ARHGEF18, AGO1, ERMP1, PGM1, AGTRAP, NMT2, MAP1S, DERPC, PPBP, SUB1, SNX6, PPP3CA, STAP1, WDR81, LIMS1, IKBKB, DYNLL2, HDHD2, CSTB,
NECAP1, STX17, COQ7, RP2, BABAM2, PRKACB, GNAI2, GBP3, GUK1, ABI3, SEPTIN9, VPS26C, ARHGAP4, ACTG1, FLYWCH2, TMA7B, RHOH, ANXA6, PANK4, ANP32A, CCDC158, ACO1, SDCBP, FKBP15, SH3KBP1,
SPTBN2, DIAPH1, UBE2C, IGF2BP3, GSTM4, SYNE1, ANKFY1, LCP1, PIK3R2, GABPA, S100A9, TBC1D10C, NEK9, PXN, H1-10, PPOX, SERPINB9, RPS6KA5, PRCP, CRTC3, GRK6, GALT, NDUFS4, ZYX, GALK2,
SH3GLB2, DEF6, CTSZ, SGTB, GSTM1, FNBP1, RPS6KA3, EVI2B, ARHGEF7, PRKCB, NRF1, NOSIP, MAP2K2, WDR1, EPM2AIP1, SERPINB1, LTA4H, DECR1, SSB, LZIC, COMMD5, INPP4A, IST1, EIF4A2, TKT,
CYTH1, PPM1A, DAP, UNK, NDRG3, PRMT9, WDFY1, RABGAP1L, CAVIN2, LGALS9C, CAP1, LGALS7B, BLOC1S3, UBE2I, HEXB, TOLLIP, CFL1, APIP, VAT1, HSDL2, ACTN1, ENGASE, GRAP2, MAP4K1, SLC4A2,
PACS1, MAPK14, ADAM10, PLEK, BRCC3, VCL, CGGBP1, DRAP1, TTC39C, DHRS1, MYCBP2, PPP2R2D, GIMAP4, ABRACL, HAGH, MTPN, SLC25A24, ALDH2, STK38, LSM3, ARPC1B, FKBP1A, SUN2, OTUB1, UBASH3A,
TRAPPC9, PGLS, TMSB10, AAMDC, CYFIP2, GSTM5, SENP7, MNDA, GOPC, TOM1, CD3G, PYGO2, RAC2, MAP2K1, AP1G2, RNF213, PKN1, ARHGDIB, CRBN, PRKCQ, BIN2, GIMAP7, ARRB2, AKAP8L, HP1BP3,
MOB2, CAPG, DPP4, CAPZA1, EDRF1, ISCA2, NAGK, PECR, CRYL1, PRKCH, MOB3A, ALAD, ZZEF1, NDUFS6, DBT, PPP2R5A, HMGN2, LZTFL1, PSME1, NUDT3, CORO7, THEMIS, LBH, WDR37, ETS1,
CRTC2, ZNF512, ITGA4, FKBP1C, PGM2, DOCK2, ABR, NFYA, COMMD10, ZNF512B, PUDP, CASP4, PDLIM2, DNPH1, NAE1, GMPR2, CYFIP1, SEPHS2, PSME2, UBLCP1, RAB5B, TUBA4A, FMNL1, TRAF3IP3, RGS10,
AKR1B1, RMC1, UGP2, SMARCA1, CCDC91, PPM1B, ISOC1, CYRIB, BAX, EIF4EBP2, PKP1, AMPD3, RABIF, UBA2, UBA1, SYNE2, YWHAZ, TARS3, CTSD, PIP4K2A, CASP3, RASA2, EVL, THEMIS2, ATP13A3,
TMLHE, LXN, SPTBN1, SELL, PPIP5K2, SPN, EPN1, BROX, NIPSNAP1, CAMK2G, PYCARD, CASP7, ARPC3, ADA, DCXR, RAB3D, KBTBD11, GLRX, FYB1, VPS13C, ZAP70, PPP3R1, GSTM2, GATD1, ITPKB,
CSK, APOL2, SHC1, USP47, CRYZ, VPS37B, VPS33B, AIDA, SEPTIN11, COX5A, BCL9L, OGFR, RBBP9, SERPINB4, SIPA1, THEM4, RNF31, MAPK3, SBSN, PDCD4, KRT6C, KCNAB2, ARHGEF6, NSF, RPA1,
WAS, NIPSNAP3A, ERAP1, CALM1, TNIK, NR2C2, CRKL, SPACDR, RAB22A, FLOT2, OSTF1, TWF2, PRDX2, HBE1, RPA3, UBA3, DENND4C, CD38, PARP10, SYNE3, CLYBL, CRLF3, CCM2, ACSS1, MYO18A,
GIMAP8, NPEPL1, WIPF1, TPI1, PARP12, PLEKHO2, TMA7, NLRP7, FAM169A, PSD4, PSMB9, MYADM, CBX8, AHSP, ADD1, SASH3, SNX2, FLI1, GGPS1, LPXN, CYBB, ARHGAP45, PRTN3, SPTAN1, RFLNB,
RPA2, LGALS9B, GIT2, LIMD1, RGS14, SH2D1A, CARHSP1, HERC4, SHFL, HBA2, LHPP, ING1, CAPNS1, GMIP, FCSK, MLYCD, RHOA, GYG1, MAU2, MAPKAPK2, RHOG, EPHX2, CAT, KCTD12, PLIN3,
CYTIP, DOCK11, BRK1, PDCD6IP, PTPRCAP, NIBAN2, ARAP1, MAP2K6, KYAT1, ETFDH, HDGF, H1-2, SAE1, ACAP2, HDDC3, CDC42, YWHAB, BID, TAOK3, CAPN2, EML3, ARHGEF1, DGKZ, SCRN1, PACSIN2,
ATM, SIRPG, ERCC4, LANCL1, SEPTIN1, VAMP8, STX7, TPP1, RRN3, IPCEF1, PHF1, NAAA, ANKRD13A, APBB1IP, NIPSNAP2, TSTD1, NFYB, COTL1, CAMK1D, GPX1, NTPCR, CCDC9, MT-CO2, INPP5D, AP1S2,
VASP, SCLY, PRKCA, LNPEP, MYO1F, PBXIP1, ACADS, PRKAR1A, TBXAS1, TAF9, CWF19L1, CTSB, NT5C2, FAM107B, SCRN2, EHD1, CBL, GIMAP5, STK10, APPL1, CD27, NFATC3, ABI1, PSTPIP1, GLIPR2,
GBP1, LAT, MTMR12, ADSL, LSM2, POU2F1, THUMPD1, PYGB, SAMHD1, PLCL1, HMCES, PLPBP, ELMO2, ATG5, DDAH2, FCHO1, ASPSCR1, ARHGAP25, HCLS1, BIN1, PRUNE1, DCK, AK3, IL16, AKR7L,
PTPA, SH3BGRL3, PHPT1, ZMYM2, CHMP1B, CAPN7, SH3BP1, H1-4, LGALS9, TTC9, HDDC2, MDH1, ERI3, FLNB, HIBADH, TLE5, SELPLG, TRAT1, GRK5, UPP1, HDGFL3, MRE11, APOL4, CLTB, UBA6,
NFATC2, HVCN1, SEPHS1, CAMK4, NMNAT1, MAST3, LAIR2, CARD19, DNAJB2, SP4, ADPRS, MSRA, S100A8, LSM5, DENND1C, CHKB, STK4, FN3KRP, NAPRT, PPIA, KRT6B, HBA1, HNRNPUL1, RIN3, PRPSAP1,
COX5B, HDHD3, ELANE, FLOT1, HAUS1, ACTR3, PTRHD1, NUDT16L1, DOCK8, BLVRB, THYN1, TSPO, TRPV2, PRKD2, PRKACA, EIF4E3, DNAJC8, MCU, GRAPL, HSD17B11, H1-0, PARK7, PAG1, CAPN1, ZNF777,
GRAP, ETFB, PDP1, GIMAP1, CMAS, TSN, HMGB2, ASAH1, APOL3, CAPZA2, PRPSAP2, SEPTIN6, ABHD14B, CHTF8, H1-5, ITGA6, EPB41, ACTBL2, PEBP1, ALDH9A1, ACSF3, CTSC, CASP5, RASSF2, PIN4,
MDP1, UTRN, WASF2, DPYD, PTPN18, PTK2B, TSNAX, GRB2, PURA, ABRAXAS2, SMTN, ATXN3, HCFC1, HERC1, TPM3, PLEKHF1, H1-3, ANXA11, POLR2M, BCR, ANP32B, ORAI1, ITGB3, COPS7B
